# glutamatergic neuron

Organism: Danio rerio
Source: FishEnrichr library Phenotype GeneRIF Predicted zscore
Set type: genes predicted for the term from their co-expression with genes already linked to it

Genes (91):
- oxt (oxytocin)
- unc45a (unc-45 myosin chaperone A)
- itga8 (integrin subunit alpha 8)
- pcdh18b (protocadherin 18b)
- sfrp5 (secreted frizzled-related protein 5)
- en2a (engrailed homeobox 2a)
- pdgfra (platelet-derived growth factor receptor, alpha polypeptide)
- ewsr1a (EWS RNA binding protein 1a)
- mbpa (myelin basic protein a)
- slc6a5 (solute carrier family 6 member 5)
- dmrta2 (DMRT like family A2)
- pitx3 (paired-like homeodomain 3)
- cyp26b1 (cytochrome P450 family 26 subfamily B member 1)
- gja1b (gap junction protein alpha 1b)
- ndrg4 (NDRG family member 4)
- nanos1 (nanos homolog 1)
- dbx1b (developing brain homeobox 1b)
- evx2 (even-skipped homeobox 2)
- wnt2 (wingless-type MMTV integration site family member 2)
- snap25a (synaptosome associated protein 25a)
- nr2f1a (nuclear receptor subfamily 2, group F, member 1a)
- nxph1 (neurexophilin 1)
- otpa (orthopedia homeobox a)
- otx2b (orthodenticle homeobox 2b)
- sox5 (SRY-box transcription factor 5)
- col4a5 (collagen type IV alpha 5 chain)
- gap43 (growth associated protein 43)
- boc (BOC cell adhesion associated, oncogene regulated)
- wnt16 (wingless-type MMTV integration site family, member 16)
- cdon (cell adhesion associated, oncogene regulated)
- mstna (myostatin a)
- hmx1 (H6 family homeobox 1)
- isl2a (ISL LIM homeobox 2a)
- notch3 (notch receptor 3)
- gsk3ba (glycogen synthase kinase 3 beta, genome duplicate a)
- mdka (midkine a)
- nr2f2 (nuclear receptor subfamily 2, group F, member 2)
- pax6b (paired box 6b)
- s100b (S100 calcium binding protein, beta (neural))
- cplx2a (complexin 2a)
- bhlhe22 (basic helix-loop-helix family, member e22)
- nr2e1 (nuclear receptor subfamily 2, group E, member 1)
- m17 (IL-6 subfamily cytokine M17)
- irx4a (iroquois homeobox 4a)
- nkx6-2 (NK6 homeobox 2)
- mlc1 (modulator of VRAC current 1)
- lfng (LFNG O-fucosylpeptide 3-beta-N-acetylglucosaminyltransferase)
- nog2 (noggin 2)
- robo2 (roundabout, axon guidance receptor, homolog 2 (Drosophila))
- mkxa (mohawk homeobox a)
- neurog1 (neurogenin 1)
- wls (Wnt ligand secretion mediator)
- sox9a (SRY-box transcription factor 9a)
- her12 (hairy-related 12)
- dlx1a (distal-less homeobox 1a)
- ccdc136b (coiled-coil domain containing 136b)
- lum (lumican)
- sp9 (sp9 transcription factor)
- tnnt3a (troponin T type 3a (skeletal, fast))
- dlx5a (distal-less homeobox 5a)
- cntn1b (contactin 1b)
- ntn1b (netrin 1b)
- prdm12b (PR domain containing 12b)
- shox (shox homeobox)
- ascl1a (achaete-scute family bHLH transcription factor 1a)
- epha4a (eph receptor A4a)
- ascl1b (achaete-scute family bHLH transcription factor 1b)
- tox (thymocyte selection-associated high mobility group box)
- sox2 (SRY-box transcription factor 2)
- dla (deltaA)
- mmp14a (matrix metallopeptidase 14a (membrane-inserted))
- foxc1a (forkhead box C1a)
- fgfr2 (fibroblast growth factor receptor 2)
- s1pr1 (sphingosine-1-phosphate receptor 1)
- anxa3a (annexin A3a)
- pou3f2b (POU class 3 homeobox 2b)
- fezf2 (FEZ family zinc finger 2)
- appa (amyloid beta precursor protein a)
- scinla (scinderin like a)
- col4a6 (collagen, type IV, alpha 6)
- wnt3 (wingless-type MMTV integration site family, member 3)
- slc4a4a (solute carrier family 4 member 4a)
- mab21l1 (mab-21-like 1)
- arxa (aristaless related homeobox a)
- fus (FUS DNA/RNA binding protein)
- fabp7a (fatty acid binding protein 7, brain, a)
- gli1 (GLI family zinc finger 1)
- her4.2 (hairy-related 4, tandem duplicate 2)
- otpb (orthopedia homeobox b)
- eno2 (enolase 2)
- cacng2a (calcium voltage-gated channel auxiliary subunit gamma 2a)
